GOBP_ENDONUCLEOLYTIC_CLEAVAGE_OF_TRICISTRONIC_RRNA_TRANSCRIPT_SSU_RRNA_5_8S_RRNA_LSU_RRNA
Homo sapiens, MSigDB 2026.2.Hs, GO biological process

endonucleolytic cleavage of tricistronic rRNA transcript (SSU-rRNA, 5.8S rRNA, LSU-rRNA)

Exact source: GO:0000479

Members (29):
- NOP9 (NOP9 nucleolar protein)
- MDN1 (midasin AAA ATPase 1)
- NOP14 (NOP14 nucleolar protein)
- SDE2 (spliceosome associated SDE2)
- LAS1L (LAS1 like ribosome biogenesis factor)
- TEX10 (testis expressed 10)
- PELP1 (proline, glutamate and leucine rich protein 1)
- TBL3 (transducin beta like 3)
- RRP9 (ribosomal RNA processing 9, U3 small nucleolar RNA binding protein)
- UTP20 (UTP20 small subunit processome component)
- NOL9 (nucleolar protein 9)
- TSR1 (TSR1 ribosome maturation factor)
- FCF1 (FCF1 rRNA-processing protein)
- RPS21 (ribosomal protein S21)
- RRS1 (regulator of ribosome synthesis 1)
- RPL37 (ribosomal protein L37)
- WDR18 (WD repeat domain 18)
- ABT1 (activator of basal transcription 1)
- RPP40 (ribonuclease P/MRP subunit p40)
- UTP23 (UTP23 small subunit processome component)
- NOC4L (nucleolar complex associated 4 homolog)
- UTP18 (UTP18 small subunit processome component)
- PDCD11 (programmed cell death 11)
- BMS1 (BMS1 ribosome biogenesis factor)
- BOP1 (BOP1 ribosomal biogenesis factor)
- SENP3 (SUMO specific peptidase 3)
- KRI1 (KRI1 homolog)
- RCL1 (RNA terminal phosphate cyclase like 1)
- POP1 (POP1 ribonuclease P/MRP subunit)
